Relations of Homo sapiens MACROD2 in curated interaction databases, through Pathway Commons

MACROD2 interacts with EZR (IntAct/BioGRID) [PMID 29568061]; HSPA12A (BioGRID) [PMID 33961781]; HSPA5 (IntAct/BioGRID) [PMID 30021884]; MAPT (IntAct) [PMID 35063084]; PARP10 (IntAct) [PMID 32511412, 33158944]; SUFU (BioGRID) [PMID 35831314]; TERF1 (BioGRID) [PMID 20811636]; TERF2 (BioGRID) [PMID 20811636]; VIRMA (BioGRID) [PMID 29507755].